Gene list: hsa-miR-1205
Species: Homo sapiens
Database: Harmonizome dataset TargetScan Predicted Conserved microRNA Targets
Description: microRNA 1205. microRNAs (miRNAs) are short (20-24 nt) non-coding RNAs that are involved in post-transcriptional regulation of gene expression in multicellular organisms by affecting both the stability and translation of mRNAs. miRNAs are transcribed by RNA polymerase II as part of capped and polyadenylated primary transcripts (pri-miRNAs) that can be either protein-coding or non-coding. The primary transcript is cleaved by the Drosha ribonuclease III enzyme to produce an approximately 70-nt stem-loop precursor miRNA (pre-miRNA), which is further cleaved by the cytoplasmic Dicer ribonuclease to generate the mature miRNA and antisense miRNA star (miRNA*) products. The mature miRNA is incorporated into a RNA-induced silencing complex (RISC), which recognizes target mRNAs through imperfect base pairing with the miRNA and most commonly results in translational inhibition or destabilization of the target mRNA. The RefSeq represents the predicted microRNA stem-loop. [provided by RefSeq, Sep 2009] (NCBI Entrez Gene Database, 100302161)
Link: http://www.targetscan.org/cgi-bin/targetscan/vert_70/targetscan.cgi?mirg=hsa-miR-1205
Set type: microRNA
Association: target gene-microRNA associations predicted using conserved miRNA seed sequences
Measurement: association by computational motif search

Genes (424):
FAM114A2, COPS2, CDCA5, C1orf122, MREG, WSB1, SPAST, TSPAN13, RAPGEF1, CD247, CCND2, RAB8B, DROSHA, ANKRD17, S100A8, FOXA2, SPG11, GPR83, ILF3, PPP1R9B, GEMIN5, CRY2, GLI3, RTL5, CDC26,
FRAS1, TTLL6, CACNA1A, EGLN3, TMEM63C, TSPAN11, YPEL2, PCBP4, TIPE3, ZC2HC1C, NDST1, UQCC1, ZNF592, SRGAP3, MPC1L, ERO1B, NMNAT2, DNASE1L2, FLNB, JMJD6, GPHN, GMFB, KLHL29, EIF5A, CDC50B,
ESRRA, NRIP1, PKDCC, SLC28A3, ELF3, ABI2, DNAAF9, MTHFR, ANKRD34A, RBM12B, TCF7, TSHZ1, CAPN1, ZSWIM5, RANBP17, PTPN11, TMED9, KMT2C, LANCL3, SYNDIG1L, TPBG, DCTN5, AHNAK, TEX19, REEP5,
BBX, C1orf21, NDFIP1, CD99L2, H2AJ, BCLAF1, SLC30A4, AEBP2, ADGRF3, CDV3, MET, ABAT, ZNF706, ELFN2, TEAD1, FRYL, SNPH, LETMD1, SCN4A, DACT3, CSNK1G1, PAX7, FAM168B, PISD, SCRN1,
TNFAIP1, SPARC, MAP3K3, MKNK1, TRANK1, CD300E, MAP2K4, SLC24A1, DNAJC3, ZFYVE27, COL4A4, NAT9, SEMA4F, SH2D4A, NMUR1, PPP2R5D, CDCA7, SLCO2A1, UBIAD1, YIPF5, RBM14, HABP2, SAP30L, ITPKC, SLC4A4,
VEGFB, ASB8, LOC154872, LDLRAD3, SATB1, SH3BGRL2, EML1, ARHGEF12, PABPC1L2A, PRR14L, HACD2, PABPC1L2B, FHL1, MRPL22, BCL2L11, NEO1, HPDL, TBC1D9B, HNF1A, FYCO1, CHMP7, POGK, DOCK3, DLST, PIK3R3,
POU2F1, DENND10, KRTAP2-2, CD164L2, AGO4, CNOT4, RNASE9, FOXM1, SCN2A, OSBPL7, XYLB, USP9X, SHISA5, KREMEN1, UBE2B, HAS3, ZCCHC17, TMC8, UNC5C, SMC1A, VPS33A, MTPN, CEP43, KDM3B, BCL11A,
MAP1A, RC3H1, HMOX1, DEDD, SHISAL1, RASGRF1, VPS52, CDRT4, CEP85L, F13A1, DICER1, IKZF2, TCEANC2, DCUN1D3, TMEM248, SDCBP2, EFNB1, RAB11FIP2, FOXJ3, FBXO44, GUCA1C, TRIM44, CIT, RPL15, ZNF687,
AARS1, KDM7A, ACIN1, AJUBA, LRRC4, MRGBP, UBFD1, ARPC2, MYO7A, DST, CNOT2, TKTL1, RP1L1, ZYX, CRISPLD1, KIF3B, SHISA9, TTC4, CTNND1, GPC6, LTK, RUNX1T1, VANGL2, FZD4, ICE1,
CIPC, NFAT5, EIF4EBP1, QTMAN, POLDIP2, FHIP2B, THRB, RAI14, PDE6A, NCKIPSD, MSI1, MTUS2, TSGA13, ERLIN1, TAL1, PHF21A, PLLP, MAP3K21, KALRN, DIAPH1, NHSL3, VCL, SIK1, ZFAND5, SPOCK2,
SLC12A4, STAT3, TMEM105, CLYBL, TLX2, HM13, SLC35E1, CBLN3, EIF4H, MAP1LC3A, MTCP1, DRD2, SLFNL1, GGA2, TOR1B, PPP4R3A, FAM219B, CAMK2B, HAP1, RABL3, ATXN1, RAB1A, TPM3, SH3PXD2A, NF1,
MIGA2, TMEM250, NT5C2, DNAJC6, ADAMTS15, TOR2A, RAC2, PTCHD1, MAML3, NCBP3, TMEM132E, MARK4, CRHR1, PICALM, PRRC2C, PLEKHH3, MAFG, HDAC5, PLA2G15, ADCY6, SZRD1, RPP14, OTUD5, TDRKH, MPRIP,
BRSK1, SCAI, ATOH8, AP3M2, UBN2, KIF5C, SGSM2, DFFA, PRSS53, TVP23C-CDRT4, ACVRL1, PELI2, TMEM260, NFASC, NALF2, FXR1, TSC1, CHTF8, DUSP7, RAB35, RHBDL3, PAFAH1B2, LIMK2, GIGYF1, PITPNM3,
CALN1, ADAMTS10, TRIOBP, MAP1B, CCM2L, GDPD5, CTDSP2, ADCY2, PAPPA, RAB3B, WDTC1, KAT7, CAMK2G, RAB11FIP4, EYA3, MAP3K9, MICAL3, ZNF275, ST3GAL2, EDEM1, RAB5B, KIF1A, AGPAT1, APPL1, POLR2J3,
VPS53, KLHL15, SPRY3, KCNS1, AGO1, PGRMC2, CNIH2, NCDN, MMP24, NKD1, ACVR1B, RAPH1, AMMECR1, RRP7A, MMP16, VSIG10, CCDC6, SMG5, RASL12, VWA1, TGIF2, SPOCK1, CPEB4, ZNF282, ANKRD52,
PPP1R16B, TANC2, NPAS3, EPHA8, MLEC, CYB5R5, CSRNP3, UBTF, CACNA1E, ITPRIP, CDC42EP3, WNK3, RLIM, PPP1R12B, SH3PXD2B, ERP44, TBC1D24, PGM3, DSTYK, EIF4EBP2, TTC9, EVI5L, GFRA1, PPARGC1B, ZNRF3,
CCDC85C, NCS1, MKLN1, MCC, SP1, PPM1F, LRTM2, DAAM2, RAP2B, ILDR2, PLEKHM3, HSPA12A, SF3B3, KCNMA1, TUB, ATAD2B, ORAI2, NAV1, JPT2, ADCY1, CRTAP, NFAM1, SEPTIN3, IGF2BP1
